ESPL1 (Homo sapiens): relations recorded in curated interaction databases

ESPL1 interacts with ACKR3 (IntAct/BioGRID) [PMID 26496610]; AGBL4 (BioGRID) [PMID 33961781]; ARMC5 (BioGRID) [PMID 33961781]; BAG2 (BioGRID) [PMID 33961781]; CAMSAP2 (BioGRID) [PMID 34079125]; CCNB1 (BIND/IntAct/BioGRID) [PMID 15989971, 17604273, 24781523, 25750436, 30674583]; CCT7 (IntAct/BioGRID) [PMID 30021884]; CDC16 (IntAct/BioGRID) [PMID 28514442, 33961781]; CDK1 (BIND) [PMID 15989971]; CDK9 (BioGRID) [PMID 36736316]; CFAP184 (BioGRID) [PMID 33961781]; CKS2 (BIND) [PMID 15989971]; CUL3 (BioGRID) [PMID 35563538]; DCTN1 (BioGRID) [PMID 34079125]; DNAJA2 (BioGRID) [PMID 33957083]; DNAJC2 (BioGRID) [PMID 33957083]; DNAJC7 (IntAct/BioGRID) [PMID 28514442, 33957083, 33961781]; DRC3 (BioGRID) [PMID 33961781]; DUSP16 (BioGRID) [PMID 33961781]; DUSP2 (BioGRID) [PMID 28675297]; DVL2 (BioGRID) [PMID 34299191]; FBXO4 (IntAct/BioGRID) [PMID 28514442, 33961781]; FBXO7 (IntAct/BioGRID) [PMID 26496610]; FKBP5 (BioGRID) [PMID 35271311]; FKBP8 (BioGRID) [PMID 32877691].
ESPL1 interacts with FUZ (IntAct/BioGRID) [PMID 28514442, 33961781]; GATD1 (IntAct/BioGRID) [PMID 28514442, 33961781]; GFOD1 (IntAct/BioGRID) [PMID 26186194, 28514442, 33961781]; HAX1 (BioGRID) [PMID 32877691]; HDAC2 (IntAct/BioGRID) [PMID 30021884]; HNRNPD (IntAct/BioGRID) [PMID 26496610]; HNRNPU (IntAct/BioGRID) [PMID 26496610]; HSPA8 (IntAct/BioGRID) [PMID 29568061]; IARS2 (IntAct/BioGRID) [PMID 28514442, 33961781]; IBTK (IntAct/BioGRID) [PMID 26496610]; IL17RA (IntAct/BioGRID) [PMID 28514442]; KIF2C (IntAct/BioGRID) [PMID 26496610]; KLHL34 (BioGRID) [PMID 33961781]; LMBR1L (BioGRID) [PMID 31073040]; LRRC25 (BioGRID) [PMID 33961781]; LYPD4 (IntAct/BioGRID) [PMID 28514442, 33961781]; MOV10 (BioGRID) [PMID 22658674]; MTNR1B (IntAct/BioGRID) [PMID 26514267]; NXF1 (BioGRID) [PMID 22658674]; PJA1 (BioGRID) [PMID 22626734]; PLEKHA4 (BioGRID) [PMID 31091453]; PPP2CA (IntAct/BioGRID) [PMID 17604273, 24781523, 35271311]; PPP2CB (BioGRID) [PMID 17604273]; PPP2R1A (BioGRID) [PMID 17604273, 24781523]; PPP2R1B (IntAct) [PMID 24781523].
ESPL1 interacts with PPP2R5A (BioGRID) [PMID 24781523]; PPP4R1L (BioGRID) [PMID 33961781]; PRKACA (BioGRID) [PMID 33957083]; PTTG1 (BIND/IntAct/BioGRID) [PMID 15880121, 15989971, 17604273, 19117984, 20360068, 24781523 and 5 more]; RAD21 (IntAct/DIP) [PMID 15737063]; RFFL (BioGRID) [PMID 22626734]; SGTB (IntAct/BioGRID) [PMID 26496610]; SIRT6 (BioGRID) [PMID 34244565]; STAU1 (BioGRID) [PMID 36232890]; TDRKH (BioGRID) [PMID 33961781]; TENT5A (IntAct/BioGRID) [PMID 28514442, 33961781]; TOP3B (BioGRID) [PMID 35748872]; TRIM36 (BioGRID) [PMID 34079125]; TRIM55 (BioGRID) [PMID 22626734]; TRIM63 (BioGRID) [PMID 22626734]; TTK (IntAct/BioGRID) [PMID 26496610]; TULP2 (IntAct/BioGRID) [PMID 28514442, 33961781]; USP11 (IntAct/BioGRID) [PMID 26496610]; USP21 (BioGRID) [PMID 22626734]; USP28 (BioGRID) [PMID 22626734]; VCP (BioGRID) [PMID 23383273]; VIRMA (BioGRID) [PMID 29507755]; XPO1 (BioGRID) [PMID 26673895].
ESPL1 is in a complex with CDK1 (CORUM) [PMID 15989971]; PTTG1 (CORUM) [PMID 15880121].